regulation of neuron maturation
Homo sapiens, miEAA, miRPathDB GO Biological process mature

microRNAs (7):
- hsa-miR-125a-5p
- hsa-miR-196b-5p
- hsa-miR-205-5p
- hsa-miR-224-5p
- hsa-miR-29a-3p
- hsa-miR-29c-3p
- hsa-miR-376c-3p
